AGTPBP1 (Homo sapiens): relations recorded in MSigDB transcription factor motif sets

AGTPBP1 has its expression controlled by MEF2A; POU3F2.